Curated Gene Ontology annotations of one organism
Evidence codes: ISS sequence or structural similarity

extracellular region (cellular component, GO:0005576)
- P86253 (Beta-defensin 1): located in, ISS

membrane (cellular component, GO:0016020)
- P86253: located in, ISS

microvesicle (cellular component, GO:1990742)
- P86253: located in, ISS

mitochondrial inner membrane (cellular component, GO:0005743)
- MT-CYB (Cytochrome b): located in, ISS

identical protein binding (molecular function, GO:0042802)
- P86253: enables, ISS

Organism: Emys orbicularis
